Organism: Rattus norvegicus
Source: Alliance of Genome Resources disease annotations
Evidence codes: IEA electronic annotation; IEP expression pattern

Associated genes (4):
- Becn1 (beclin 1): marker, IEP PMID:21490676
- Csf3 (colony stimulating factor 3): implicated via orthology, IEA based on CSF3 (Hsa)
- mt-Nd1 (NADH dehydrogenase 1, mitochondrial): implicated via orthology, IEA based on MT-ND1 (Hsa)
- Nos3 (nitric oxide synthase 3): implicated via orthology, IEA based on NOS3 (Hsa)

Further genes annotated to more specific terms (6):
Ace, Crp, F5, Gp1ba, Itgb3, Mthfr

Disease: anterior ischemic optic neuropathy
Ischemic injury to the OPTIC NERVE which usually affects the OPTIC DISK (optic neuropathy, anterior ischemic) and less frequently the retrobulbar portion of the nerve (optic neuropathy, posterior ischemic). The injury results from occlusion of arterial blood supply which may result from TEMPORAL ARTERITIS; ATHEROSCLEROSIS; COLLAGEN DISEASES; EMBOLISM; DIABETES MELLITUS; and other conditions. The disease primarily occurs in the sixth decade or later and presents with the sudden onset of painless and usually severe monocular visual loss. Anterior ischemic optic neuropathy also features optic disk edema with microhemorrhages. The optic disk appears normal in posterior ischemic optic neuropathy. (Glaser, Neuro-Ophthalmology, 2nd ed, p135)
Identifier: DOID:12010
Synonyms: ischemic optic neuropathies; ischemic optic neuropathy; optic nerve ischemia; posterior ischemic optic neuropathy
Parent terms: is a vascular disease; is a optic nerve disease
Child terms with annotated genes: non-arteritic anterior ischemic optic neuropathy (6)
